Set: HP_ALLERGY
Species: Homo sapiens
Database: MSigDB 2026.2.Hs, Human Phenotype Ontology
Description: Allergy. An allergy is an immune response or reaction to substances that are usually not harmful. [https://orcid.org/0000-0002-0736-9199]
Exact source: HP:0012393

Members (52):
CTLA4, SLC27A4, LRRC7, MTOR, IGKC, KRT74, FOCAD, PTCRA, DPP9, ABCC9, CRELD1, CDSN, PLCG2, CHD1, IPO8, SPTBN1, IL6ST, SOX6, TRAF3, PSTPIP1, ARL6, AMOTL1, PORCN, LGI1, FOXP3,
HPD, RBM8A, CAMK2B, SPINK5, CPN1, CSTA, TGM5, JAK1, STAT6, ADA, FOXP1, KDM6B, IGHG2, SLC19A1, PGM3, DOCK8, TCP1, SMAD2, ITGAV, BBS1, POLD3, COX4I2, SIK3, CARMIL2, DSG1,
CCDC28B, CARD11
